TTC30B
Homo sapiens, Enrichr library BioPlex 2017

Set type: proteins that physically interact with the named protein or belong to its complex
Resource: http://bioplex.hms.harvard.edu/

Genes (19):
UTRN, IFT88, IFT20, IFT80, IFT46, IFT81, HSPA2, IFT57, CLTCL1, IFT172, IFT52, ANKRD55, HSPA6, HSPA8, IFT54, IFT74, IFT22, IFT38, IFT56
